carboxylic ester hydrolase activity
Homo sapiens, Harmonizome dataset GO Molecular Function Annotations 2025

Catalysis of the hydrolysis of a carboxylic ester bond. (Gene Ontology, GO_0052689)

Link: http://amigo.geneontology.org/amigo/term/GO:0052689
Set type: molecular function
Association: gene-molecular function associations from curated gene annotations
Measurement: association by literature curation

Genes (112):
- AADAC (arylacetamide deacetylase)
- AARS1 (alanyl-tRNA synthetase 1)
- AARS2 (alanyl-tRNA synthetase 2, mitochondrial)
- ABHD1 (abhydrolase domain containing 1)
- ABHD11 (abhydrolase domain containing 11)
- ABHD12 (abhydrolase domain containing 12, lysophospholipase)
- ABHD12B (abhydrolase domain containing 12B)
- ABHD15 (abhydrolase domain containing 15)
- ABHD16A (abhydrolase domain containing 16A, phospholipase)
- ABHD16B (abhydrolase domain containing 16B)
- ABHD2 (abhydrolase domain containing 2, acylglycerol lipase)
- ABHD3 (abhydrolase domain containing 3, phospholipase)
- ABHD4 (abhydrolase domain containing 4, N-acyl phospholipase B)
- ABHD5 (abhydrolase domain containing 5, lysophosphatidic acid acyltransferase)
- ABHD6 (abhydrolase domain containing 6, acylglycerol lipase)
- ABHD8 (abhydrolase domain containing 8)
- ACHE (acetylcholinesterase (Yt blood group))
- ADPRS (ADP-ribosylserine hydrolase)
- ALDH2 (aldehyde dehydrogenase 2 family member)
- AOAH (acyloxyacyl hydrolase)
- APMAP (adipocyte plasma membrane associated protein)
- ASPG (asparaginase)
- BCHE (butyrylcholinesterase)
- BPHL (biphenyl hydrolase like)
- CA1 (carbonic anhydrase 1)
- CA2 (carbonic anhydrase 2)
- CEL (carboxyl ester lipase)
- CES1 (carboxylesterase 1)
- CES2 (carboxylesterase 2)
- CES3 (carboxylesterase 3)
- CLCF1 (cardiotrophin like cytokine factor 1)
- DAGLA (diacylglycerol lipase alpha)
- DAGLB (diacylglycerol lipase beta)
- DDHD2 (DDHD domain containing 2)
- DPH7 (diphthamide biosynthesis 7)
- ENPP2 (ectonucleotide pyrophosphatase/phosphodiesterase 2)
- ESD (esterase D)
- ETF1 (eukaryotic translation termination factor 1)
- FA2H (fatty acid 2-hydroxylase)
- GDE1 (glycerophosphodiester phosphodiesterase 1)
- GDPD1 (glycerophosphodiester phosphodiesterase domain containing 1)
- GDPD3 (glycerophosphodiester phosphodiesterase domain containing 3)
- H6PD (hexose-6-phosphate dehydrogenase/glucose 1-dehydrogenase)
- LARS1 (leucyl-tRNA synthetase 1)
- LCAT (lecithin-cholesterol acyltransferase)
- LDAH (lipid droplet associated hydrolase)
- LGALS13 (galectin 13)
- LIPC (lipase C, hepatic type)
- LIPE (lipase E, hormone sensitive type)
- LIPF (lipase F, gastric type)
- LIPG (lipase G, endothelial type)
- LPL (lipoprotein lipase)
- LYPLA1 (lysophospholipase 1)
- LYPLA2 (lysophospholipase 2)
- LYPLAL1 (lysophospholipase like 1)
- MGLL (monoglyceride lipase)
- MRPL58 (mitochondrial ribosomal protein L58)
- NCEH1 (neutral cholesterol ester hydrolase 1)
- NDST1 (N-deacetylase and N-sulfotransferase 1)
- NDST3 (N-deacetylase and N-sulfotransferase 3)
- NOTUM (notum, palmitoleoyl-protein carboxylesterase)
- OARD1 (O-acyl-ADP-ribose deacylase 1)
- PAFAH1B2 (platelet activating factor acetylhydrolase 1b catalytic subunit 2)
- PAFAH1B3 (platelet activating factor acetylhydrolase 1b catalytic subunit 3)
- PAFAH2 (platelet activating factor acetylhydrolase 2)
- PGAP1 (post-GPI attachment to proteins inositol deacylase 1)
- PGLS (6-phosphogluconolactonase)
- PLA1A (phospholipase A1 member A)
- PLA2G10 (phospholipase A2 group X)
- PLA2G12A (phospholipase A2 group XIIA)
- PLA2G15 (phospholipase A2 group XV)
- PLA2G1B (phospholipase A2 group IB)
- PLA2G2A (phospholipase A2 group IIA)
- PLA2G2D (phospholipase A2 group IID)
- PLA2G2E (phospholipase A2 group IIE)
- PLA2G2F (phospholipase A2 group IIF)
- PLA2G4A (phospholipase A2 group IVA)
- PLA2G4B (phospholipase A2 group IVB)
- PLA2G4C (phospholipase A2 group IVC)
- PLA2G4D (phospholipase A2 group IVD)
- PLA2G4E (phospholipase A2 group IVE)
- PLA2G4F (phospholipase A2 group IVF)
- PLA2G6 (phospholipase A2 group VI)
- PLA2G7 (phospholipase A2 group VII)
- PLAAT1 (phospholipase A and acyltransferase 1)
- PLAAT2 (phospholipase A and acyltransferase 2)
- PLAAT3 (phospholipase A and acyltransferase 3)
- PLAAT4 (phospholipase A and acyltransferase 4)
- PLAAT5 (phospholipase A and acyltransferase 5)
- PLB1 (phospholipase B1)
- PNLIP (pancreatic lipase)
- PNLIPRP1 (pancreatic lipase related protein 1)
- PNLIPRP2 (pancreatic lipase related protein 2 (gene/pseudogene))
- PNLIPRP3 (pancreatic lipase related protein 3)
- PNPLA1 (patatin like domain 1, omega-hydroxyceramide transacylase)
- PNPLA2 (patatin like domain 2, triacylglycerol lipase)
- PNPLA3 (patatin like domain 3, 1-acylglycerol-3-phosphate O-acyltransferase)
- PNPLA4 (patatin like domain 4, phospholipase and triacylglycerol lipase)
- PNPLA5 (patatin like domain 5, triacylglycerol lipase)
- PNPLA6 (patatin like domain 6, lysophospholipase)
- PNPLA7 (patatin like domain 7, lysophospholipase)
- PON1 (paraoxonase 1)
- PON2 (paraoxonase 2)
- PON3 (paraoxonase 3)
- PRDX5 (peroxiredoxin 5)
- PTRH1 (peptidyl-tRNA hydrolase 1 homolog)
- PTRH2 (peptidyl-tRNA hydrolase 2)
- RGN (regucalcin)
- RPE65 (retinoid isomerohydrolase RPE65)
- SCGB1D1 (secretoglobin family 1D member 1)
- TARS2 (threonyl-tRNA synthetase 2, mitochondrial)
- TNFAIP6 (TNF alpha induced protein 6)
